microRNA: rno-miR-98-3p
Species: Rattus norvegicus
Database: miRDB v6.0
Method: targets predicted by MirTarget, scored from 50 to 100; a score above 80 is most likely real

Predicted targets, score 80 to 90 (145):
- 9330159F19Rikl (RIKEN cDNA 9330159F19 gene like)
- Aak1 (AP2 associated kinase 1)
- Abcb1a (ATP binding cassette subfamily B member 1A)
- Aff4 (ALF transcription elongation factor 4)
- Akap12 (A-kinase anchoring protein 12)
- Appbp2 (amyloid beta precursor protein binding protein 2)
- Arid4a (AT-rich interaction domain 4A)
- Arih1 (ariadne RBR E3 ubiquitin protein ligase 1)
- Atad2 (ATPase family, AAA domain containing 2)
- Bmal1 (basic helix-loop-helix ARNT like 1)
- Brd1 (bromodomain containing 1)
- C6 (complement C6)
- Cacna1b (calcium voltage-gated channel subunit alpha1 B)
- Cacna1c (calcium voltage-gated channel subunit alpha1 C)
- Calu (calumenin)
- Camta1 (calmodulin binding transcription activator 1)
- Canx (calnexin)
- Ccrl2 (C-C motif chemokine receptor like 2)
- Cdh17 (cadherin 17)
- Cert1 (ceramide transporter 1)
- Cfl2 (cofilin 2)
- Cldn12 (claudin 12)
- Cnbp (CCHC-type zinc finger, nucleic acid binding protein)
- Cnnm4 (cyclin and CBS domain divalent metal cation transport mediator 4)
- Cnpy4 (canopy FGF signaling regulator 4)
- Col11a1 (collagen type XI alpha 1 chain)
- Cpsf6 (cleavage and polyadenylation specific factor 6)
- Crebzf (CREB/ATF bZIP transcription factor)
- Crispld1 (cysteine-rich secretory protein LCCL domain containing 1)
- Ctsl (cathepsin L)
- Cul1 (cullin 1)
- Dcaf10 (DDB1 and CUL4 associated factor 10)
- Dcaf6 (DDB1 and CUL4 associated factor 6)
- Dcaf7 (DDB1 and CUL4 associated factor 7)
- Dclk3 (doublecortin-like kinase 3)
- Ddx21 (DExD-box helicase 21)
- Dll4 (delta like canonical Notch ligand 4)
- Efs (embryonal Fyn-associated substrate)
- Eif3e (eukaryotic translation initiation factor 3 subunit E)
- Eif4a2 (eukaryotic translation initiation factor 4A2)
- Eif4enif1 (eukaryotic translation initiation factor 4E nuclear import factor 1)
- Eps15l1 (epidermal growth factor receptor pathway substrate 15-like 1)
- Erf (Ets2 repressor factor)
- Fa2h (fatty acid 2-hydroxylase)
- Fbxo43 (F-box protein 43)
- Fcrl2 (Fc receptor-like 2)
- Fscn1 (fascin actin-bundling protein 1)
- G2e3 (G2/M-phase specific E3 ubiquitin protein ligase)
- Gimd1 (GIMAP family P-loop NTPase domain containing 1)
- Golga2 (golgin A2)
- Gp1ba (glycoprotein Ib platelet subunit alpha)
- Gpalpp1 (GPALPP motifs containing 1)
- Gtf2i (general transcription factor II I)
- Gulp1 (GULP PTB domain containing engulfment adaptor 1)
- Hectd2 (HECT domain E3 ubiquitin protein ligase 2)
- Hes1 (hes family bHLH transcription factor 1)
- Hmgcr (3-hydroxy-3-methylglutaryl-CoA reductase)
- Hnrnpa1 (heterogeneous nuclear ribonucleoprotein A1)
- Hook3 (hook microtubule-tethering protein 3)
- Ik (IK cytokine)
- Insyn2a (inhibitory synaptic factor 2A)
- Itm2c (integral membrane protein 2C)
- Klhdc2 (kelch domain containing 2)
- Klhl24 (kelch-like family member 24)
- Kti12 (KTI12 chromatin associated)
- Laptm4a (lysosomal protein transmembrane 4 alpha)
- Lin54 (lin-54 DREAM MuvB core complex component)
- Lrp6 (LDL receptor related protein 6)
- Lrrc32 (leucine rich repeat containing 32)
- Lrrtm4 (leucine rich repeat transmembrane neuronal 4)
- Ltn1 (listerin E3 ubiquitin protein ligase 1)
- Ly6g6e (lymphocyte antigen 6 family member G6E)
- Mageb16 (MAGE family member B16)
- Mark1 (microtubule affinity regulating kinase 1)
- Masp1 (MBL associated serine protease 1)
- Mbnl2 (muscleblind-like splicing regulator 2)
- Med14 (mediator complex subunit 14)
- Mitf (melanocyte inducing transcription factor)
- Mon2 (MON2 regulator of endosome-to-Golgi trafficking)
- Mphosph10 (M-phase phosphoprotein 10)
- Mt4 (metallothionein 4)
- Ncf1 (neutrophil cytosolic factor 1)
- Nedd9 (neural precursor cell expressed, developmentally down-regulated 9)
- Nfkbia (NFKB inhibitor alpha)
- Nin (ninein)
- Olfm3 (olfactomedin 3)
- Pafah1b1 (platelet-activating factor acetylhydrolase 1b, regulatory subunit 1)
- Pbk (PDZ binding kinase)
- Pcgf5 (polycomb group ring finger 5)
- Plcb4 (phospholipase C, beta 4)
- Ppp1r15b (protein phosphatase 1, regulatory subunit 15B)
- Ppp1r2 (protein phosphatase 1, regulatory (inhibitor) subunit 2)
- Prpf38b (pre-mRNA processing factor 38B)
- Psip1 (PC4 and SRSF1 interacting protein 1)
- Ptms (parathymosin)
- Qki (QKI, KH domain containing RNA binding)
- Ralgds (ral guanine nucleotide dissociation stimulator)
- Rcan2 (regulator of calcineurin 2)
- Relch (RAB11 binding and LisH domain, coiled-coil and HEAT repeat containing)
- Rfx7 (regulatory factor X, 7)
- Rhot1 (ras homolog family member T1)
- Rpgrip1l (Rpgrip1-like)
- Rprd1b (regulation of nuclear pre-mRNA domain containing 1B)
- Scx (scleraxis bHLH transcription factor)
- Selenok (selenoprotein K)
- Sem1 (SEM1 26S proteasome subunit)
- Sephs1 (selenophosphate synthetase 1)
- Sfrp2 (secreted frizzled-related protein 2)
- Sft2d2 (SFT2 domain containing 2)
- Slc23a2 (solute carrier family 23 member 2)
- Slc39a10 (solute carrier family 39 member 10)
- Slc44a1 (solute carrier family 44 member 1)
- Sowahc (sosondowah ankyrin repeat domain family member C)
- Spen (spen family transcriptional repressor)
- Spock3 (SPARC/osteonectin, cwcv and kazal like domains proteoglycan 3)
- Srsf1 (serine and arginine rich splicing factor 1)
- Srsf11 (serine and arginine rich splicing factor 11)
- Srsf2 (serine and arginine rich splicing factor 2)
- Tank (TRAF family member-associated NFKB activator)
- Tbl1xr1 (TBL1X/Y related 1)
- Tcf7l2 (transcription factor 7 like 2)
- Tgfb3 (transforming growth factor, beta 3)
- Tipin (timeless interacting protein)
- Tmem215 (transmembrane protein 215)
- Tmem39a (transmembrane protein 39a)
- Tns3 (tensin 3)
- Tpm1 (tropomyosin 1)
- Trhde (thyrotropin-releasing hormone degrading enzyme)
- Trim63 (tripartite motif containing 63)
- Trpm7 (transient receptor potential cation channel, subfamily M, member 7)
- Tslig2 (tRNA splicing ligase complex subunit 2)
- Tusc3 (tumor suppressor candidate 3)
- Ube2b (ubiquitin-conjugating enzyme E2B)
- Unc79 (unc-79 subunit of NALCN channel complex)
- Usp25 (ubiquitin specific peptidase 25)
- Usp26 (ubiquitin specific peptidase 26)
- Usp42 (ubiquitin specific peptidase 42)
- Wdr35 (WD repeat domain 35)
- Wnt5a (Wnt family member 5A)
- Xrcc2 (X-ray repair cross complementing 2)
- Ythdf3 (YTH N6-methyladenosine RNA binding protein F3)
- Zbtb14 (zinc finger and BTB domain containing 14)
- Zbtb39 (zinc finger and BTB domain containing 39)
- Zcchc24 (zinc finger CCHC-type containing 24)
- Zfp219 (zinc finger protein 219)

Predicted targets, score 90 to 100 (109):
- Dll1 (delta like canonical Notch ligand 1)
- Jag1 (jagged canonical Notch ligand 1)
- Scn7a (sodium voltage-gated channel alpha subunit 7)
- Septin9 (septin 9)
- Mageb4 (MAGE family member B4)
- Col13a1 (collagen type XIII alpha 1 chain)
- Kmt2e (lysine methyltransferase 2E)
- Cbx5 (chromobox 5)
- Zfp280d (zinc finger protein 280D)
- Pias1 (protein inhibitor of activated STAT, 1)
- Hip1 (huntingtin interacting protein 1)
- Rtn1 (reticulon 1)
- Dock1 (dedicator of cyto-kinesis 1)
- Tob1 (transducer of ErbB-2.1)
- Ier5 (immediate early response 5)
- Serinc1 (serine incorporator 1)
- Mex3b (mex-3 RNA binding family member B)
- Arid4b (AT-rich interaction domain 4B)
- Sgtb (small glutamine rich tetratricopeptide repeat co-chaperone beta)
- Tle4 (TLE family member 4, transcriptional corepressor)
- Mef2d (myocyte enhancer factor 2D)
- Olfml2b (olfactomedin-like 2B)
- Saxo6 (stabilizer of axonemal microtubules 6)
- Nudt4 (nudix hydrolase 4)
- Capza2 (capping actin protein of muscle Z-line subunit alpha 2)
- Pum2 (pumilio RNA-binding family member 2)
- Tle1 (TLE family member 1, transcriptional corepressor)
- Syngr3 (synaptogyrin 3)
- Lrrc7 (leucine rich repeat containing 7)
- Plag1 (PLAG1 zinc finger)
- Col4a1 (collagen type IV alpha 1 chain)
- Btaf1 (B-TFIID TATA-box binding protein associated factor 1)
- Zmym6 (zinc finger MYM-type containing 6)
- Npy1r (neuropeptide Y receptor Y1)
- Hnrnpd (heterogeneous nuclear ribonucleoprotein D)
- Spast (spastin)
- Bdnf (brain-derived neurotrophic factor)
- Tcf3 (transcription factor 3)
- Sfpq (splicing factor proline and glutamine rich)
- Nfyb (nuclear transcription factor Y subunit beta)
- Rabggtb (Rab geranylgeranyltransferase subunit beta)
- Irf6 (interferon regulatory factor 6)
- Dock11 (dedicator of cytokinesis 11)
- Mllt10 (MLLT10, histone lysine methyltransferase DOT1L cofactor)
- Zfyve16 (zinc finger FYVE-type containing 16)
- Shisa3 (shisa family member 3)
- Psd2 (pleckstrin and Sec7 domain containing 2)
- Mospd2 (motile sperm domain containing 2)
- Lypla1 (lysophospholipase 1)
- Smarca5 (SNF2 related chromatin remodeling ATPase 5)
- Dnali1 (dynein, axonemal, light intermediate chain 1)
- Brf2 (BRF2 general transcription factor 3B subunit)
- Nxt2 (nuclear transport factor 2-like export factor 2)
- Fancd2os (FANCD2 opposite strand)
- Virma (vir like m6A methyltransferase associated)
- Zfp26 (zinc finger protein 26)
- Dcaf1 (DDB1 and CUL4 associated factor 1)
- Gls (glutaminase)
- Ripk2 (receptor-interacting serine-threonine kinase 2)
- Ubtf (upstream binding transcription factor)
- Ap1s3 (adaptor related protein complex 1 subunit sigma 3)
- Kdm2b (lysine demethylase 2B)
- Fnip1 (folliculin interacting protein 1)
- Kif11 (kinesin family member 11)
- Emp2 (epithelial membrane protein 2)
- Nasp (nuclear autoantigenic sperm protein)
- Pnisr (PNN interacting serine and arginine rich protein)
- Dennd2b (DENN domain containing 2B)
- Hmgxb4 (HMG-box containing 4)
- Ccdc126 (coiled-coil domain containing 126)
- Akap9 (A-kinase anchoring protein 9)
- Chd1 (chromodomain helicase DNA binding protein 1)
- Zfp518a (zinc finger protein 518A)
- Ppp4r3b (protein phosphatase 4, regulatory subunit 3B)
- Gnai1 (G protein subunit alpha i1)
- Rev3l (REV3 like, DNA directed polymerase zeta catalytic subunit)
- Senp7 (SUMO specific peptidase 7)
- Tut4 (terminal uridylyl transferase 4)
- Dcun1d4 (defective in cullin neddylation 1 domain containing 4)
- Gdap2 (ganglioside-induced differentiation-associated-protein 2)
- Ebf3 (EBF transcription factor 3)
- Irx3 (iroquois homeobox 3)
- Rab3gap2 (RAB3 GTPase activating non-catalytic protein subunit 2)
- Tra2a (transformer 2 alpha)
- Bltp1 (bridge-like lipid transfer protein family member 1)
- Nup35 (nucleoporin 35)
- F3 (coagulation factor III, tissue factor)
- Slc18a2 (solute carrier family 18 member A2)
- Arhgef3 (Rho guanine nucleotide exchange factor 3)
- Klf3 (KLF transcription factor 3)
- Vezf1 (vascular endothelial zinc finger 1)
- Prelid3b (PRELI domain containing 3B)
- Cnot6l (CCR4-NOT transcription complex, subunit 6-like)
- Ccnq (cyclin Q)
- Arap2 (ArfGAP with RhoGAP domain, ankyrin repeat and PH domain 2)
- Syvn1 (synoviolin 1)
- Cep76 (centrosomal protein 76)
- Ppp4r2 (protein phosphatase 4, regulatory subunit 2)
- Carmil1 (capping protein regulator and myosin 1 linker 1)
- Usp32 (ubiquitin specific peptidase 32)
- Sox9 (SRY-box transcription factor 9)
- Hycc2 (hyccin PI4KA lipid kinase complex subunit 2)
- Spry2 (sprouty RTK signaling antagonist 2)
- Cilk1 (ciliogenesis associated kinase 1)
- Itga6 (integrin subunit alpha 6)
- Frs2 (fibroblast growth factor receptor substrate 2)
- Casp8ap2 (caspase 8 associated protein 2)
- Syf2 (SYF2 pre-mRNA-splicing factor)
- Plppr5 (phospholipid phosphatase related 5)

Transcript models since retired from RefSeq, score 80 or more (3):
- NM_001106690
- NM_001107223
- NM_001134361
